Macrophage, Lung
Homo sapiens, CellMarker 2.0

Cell Ontology: CL:0000235
Papers: Tumor infiltrating cells in human cancer. On the possible role of CD16+ macrophages in antitumor cytotoxicity. Laboratory investigation; a journal of technical methods and pathology 1992 (PMID 1501443) | An immunohistochemical method for the detection of tumour necrosis factor alpha in cytospins of human bronchoalveolar lavage cells. The Histochemical journal 1995 (PMID 7558899) | Morphometric analysis of insulin-like growth factor-I localization in lung tissues of patients with idiopathic pulmonary fibrosis. American journal of respiratory and critical care medicine 1998 (PMID 9817718) | Increases in CD4+ T lymphocytes, macrophages, neutrophils and interleukin 8 positive cells in the airways of patients with bronchiectasis. Thorax 1998 (PMID 9828857) | Expression of stem cell factor (SCF) and SCF receptor (c-kit) in synovial membrane in arthritis: correlation with synovial mast cell hyperplasia and inflammation. The Journal of rheumatology 1998 (PMID 9858422) | Phenotypic analysis of lymphocytes and monocytes/macrophages in peripheral blood and bronchoalveolar lavage fluid from patients with pulmonary sarcoidosis. Thorax 1999 (PMID 10092696) | A novel serine protease predominately expressed in macrophages. The Biochemical journal 2003 (PMID 12795636) | Bronchial epithelial cells cultured from clinically stable lung allograft patients promote the development of macrophages from monocytes rather than dendritic cells. Thorax 2009 (PMID 19158119)
Tissue: Lung
Condition: normal

Marker genes (70):
- alpha-naphthyl-acetate-esterase: experiment (PMID 1501443)
- APOBEC3A (apolipoprotein B mRNA editing enzyme catalytic subunit 3A): experiment (PMID 34914922)
- APOE (apolipoprotein E): experiment (PMID 31892341, 34914922)
- CCL18 (C-C motif chemokine ligand 18): experiment (PMID 24278429, 24574232, 34603282)
- CCL2 (C-C motif chemokine ligand 2): experiment (PMID 24278429, 31405848)
- CCL22 (C-C motif chemokine ligand 22): review (PMID 30536712)
- CCL7 (C-C motif chemokine ligand 7): experiment (PMID 34603282)
- CD14 (CD14 molecule): experiment (PMID 10092696, 1501443, 19158119, 19191129, 19490623, 32477331, 34330889, 34716329)
- CD163 (CD163 molecule): experiment (PMID 24574232, 33493350, 34603282, 34914922)
- CD4 (CD4 molecule): experiment (PMID 31860339)
- CD55 (CD55 molecule (Cromer blood group)): experiment (PMID 34914922)
- CD5L (CD5 molecule like): experiment (PMID 31892341)
- CD68 (CD68 molecule): experiment (PMID 12795636, 1501443, 19191129, 19490623, 20298289, 31860339, 32477331, 32810439, 33493350, 33657410, 34716329, 34876692)
- CD74 (CD74 molecule): experiment (PMID 34330889)
- CD80 (CD80 molecule): experiment (PMID 10092696, 19191129, 33493350)
- CD83 (CD83 molecule): experiment (PMID 19191129)
- CD86 (CD86 molecule): experiment (PMID 10092696, 19191129)
- CMKLR1 (chemerin chemokine-like receptor 1): experiment (PMID 34914922)
- CXCL10 (C-X-C motif chemokine ligand 10): experiment (PMID 32810439)
- CXCL3 (C-X-C motif chemokine ligand 3): experiment (PMID 34603282)
- CYBA (cytochrome b-245 alpha chain): experiment (PMID 34716329)
- F4/80: experiment (PMID 33033147)
- FABP4 (fatty acid binding protein 4): experiment (PMID 34603282)
- FCER1G (Fc epsilon receptor Ig): experiment (PMID 34127431)
- FCGR1A (Fc gamma receptor Ia): reported as CD64; experiment (PMID 19191129, 33033147); review (PMID 31715003)
- FCGR3A (Fc gamma receptor IIIa): reported as CD16; experiment (PMID 10092696, 33879239)
- FCN1 (ficolin 1): experiment (PMID 34914922)
- FN1 (fibronectin 1): experiment (PMID 32810439, 34914922)
- Galectin-3: experiment (PMID 31060902)
- GPD1 (glycerol-3-phosphate dehydrogenase 1): experiment (PMID 34914922)
- HLA class II: experiment (PMID 10092696)
- HLA-DR: experiment (PMID 34914922); review (PMID 31715003)
- HLA-DRA (major histocompatibility complex, class II, DR alpha): experiment (PMID 34330889)
- HSP90AA1 (heat shock protein 90 alpha family class A member 1): experiment (PMID 30398927)
- ICAM1 (intercellular adhesion molecule 1): reported as CD54; experiment (PMID 10092696)
- IL1B (interleukin 1 beta): experiment (PMID 34330889)
- IL1R2 (interleukin 1 receptor type 2): experiment (PMID 34603282)
- IL1RN (interleukin 1 receptor antagonist): reported as IL-1ra; experiment (PMID 24278429)
- INHBA (inhibin subunit beta A): experiment (PMID 34914922)
- ITGAL (integrin subunit alpha L): experiment (PMID 10092696)
- ITGAM (integrin subunit alpha M): experiment (PMID 10092696, 19191129); review (PMID 31715003)
- ITGAX (integrin subunit alpha X): experiment (PMID 10092696, 1501443); review (PMID 31715003)
- LGMN (legumain): experiment (PMID 34914922)
- LPL (lipoprotein lipase): experiment (PMID 34914922)
- MARCO (macrophage receptor with collagenous structure): experiment (PMID 31892341)
- MERTK (MER proto-oncogene, tyrosine kinase): experiment (PMID 31405848)
- MME (membrane metalloendopeptidase): experiment (PMID 34914922)
- MMP14 (matrix metallopeptidase 14): experiment (PMID 30398927)
- MRC1 (mannose receptor C-type 1): reported as CD206; experiment (PMID 34876692); review (PMID 30536712)
- NFKBIZ (NFKB inhibitor zeta): experiment (PMID 30398927)
- NUPR1 (nuclear protein 1, transcriptional regulator): experiment (PMID 32810439)
- OLFML2B (olfactomedin like 2B): experiment (PMID 34914922)
- P2RX7 (purinergic receptor P2X 7): reported as P2X7; experiment (PMID 34054793)
- PFKFB3 (6-phosphofructo-2-kinase/fructose-2,6-biphosphatase 3): experiment (PMID 30398927)
- RETNLB (resistin like beta): reported as FIZZ1; experiment (PMID 19191129)
- RFD7: experiment (PMID 19191129)
- RGL1 (ral guanine nucleotide dissociation stimulator like 1): experiment (PMID 34914922)
- RPS18 (ribosomal protein S18): experiment (PMID 34914922)
- S100A9 (S100 calcium binding protein A9): reported as MRP14; experiment (PMID 34914922)
- SELL (selectin L): experiment (PMID 34914922)
- SPP1 (secreted phosphoprotein 1): experiment (PMID 31405848, 34603282, 34914922)
- TFRC (transferrin receptor): reported as CD71; experiment (PMID 10092696)
- TNFAIP3 (TNF alpha induced protein 3): experiment (PMID 30398927)
- TNFAIP6 (TNF alpha induced protein 6): experiment (PMID 30398927)
- TREM1 (triggering receptor expressed on myeloid cells 1): experiment (PMID 32291396)
- TREM2 (triggering receptor expressed on myeloid cells 2): experiment (PMID 34914922)
- TYROBP (transmembrane immune signaling adaptor TYROBP): experiment (PMID 34127431)
- VAT1 (vesicle amine transport 1): experiment (PMID 34914922)
- VCAN (versican): experiment (PMID 34330889, 34914922)
- WSB1 (WD repeat and SOCS box containing 1): experiment (PMID 30398927)
